iridocyclitis
Rattus norvegicus, Alliance of Genome Resources disease annotations

Acute or chronic inflammation of the iris and ciliary body characterized by exudates into the anterior chamber, discoloration of the iris, and constricted, sluggish pupil. Symptoms include radiating pain, photophobia, lacrimation, and interference with vision.

Identifier: DOID:9383
Synonyms: heterochromic cyclitides; heterochromic cyclitis; iridocyclitides; primary iridocyclitis
Parent terms: is a anterior uveitis; is a iris disease
Evidence codes: IEA electronic annotation

Associated genes (5):
- Il1a (interleukin 1 alpha): implicated via orthology, IEA based on IL1A (Hsa)
- Ctla4 (cytotoxic T-lymphocyte-associated protein 4): implicated via orthology, IEA based on CTLA4 (Hsa)
- RT1-Bb (RT1 class II, locus Bb): implicated via orthology, IEA based on HLA-DQB1 (Hsa)
- RT1-B (RT1 class II, locus B): implicated via orthology, IEA based on HLA-DQB1 (Hsa)
- Icam1 (intercellular adhesion molecule 1): implicated via orthology, IEA based on ICAM1 (Hsa)
